Disease: anterior segment dysgenesis 6
Species: Xenopus laevis
Database: Alliance of Genome Resources disease annotations
Description: An anterior segment dysgenesis that has material basis in compound heterozygous mutation in the CYP1B1 gene on chromosome 2p22.
Identifier: DOID:0080611
Synonyms: anterior segment dysgenesis 6, multiple subtypes; ASGD6
Parent terms: is a anterior segment dysgenesis
Evidence codes: IEA electronic annotation

Associated genes (2):
- cyp1b1.S (cytochrome P450 family 1 subfamily B member 1 S homeolog): implicated via orthology, IEA based on CYP1B1 (Hsa)
- cyp1b1.L (cytochrome P450 family 1 subfamily B member 1 L homeolog): implicated via orthology, IEA based on CYP1B1 (Hsa)
